GO term: N-acetylglucosamine-6-sulfatase activity
Species: Xenopus laevis
Database: Gene Ontology annotations
Description: Catalysis of the hydrolysis of the 6-sulfate group of the N-acetyl-D-glucosamine 6-sulfate units of heparan sulfate and keratan sulfate.
Identifier: GO:0008449
Synonyms: N-acetylglucosamine-6-sulphatase activity
Parent terms: is a sulfuric ester hydrolase activity
Aspect: molecular function
Evidence codes: IEA electronic annotation

Genes annotated directly: enables, IEA (6):
- gns.L (glucosamine (N-acetyl)-6-sulfatase L homeolog)
- gns.S (glucosamine (N-acetyl)-6-sulfatase S homeolog)
- sulf1.L (sulfatase 1 L homeolog)
- sulf1.S (sulfatase 1 S homeolog)
- sulf2.L (sulfatase 2 L homeolog)
- sulf2.S (sulfatase 2 S homeolog)
